GO0030901 midbrain development
Homo sapiens, miEAA, miRWalk GO mature

microRNAs (52):
hsa-let-7b-5p hsa-let-7e hsa-let-7e-5p hsa-miR-1-3p hsa-miR-103a-3p hsa-miR-106b-5p hsa-miR-10a-5p hsa-miR-122-5p hsa-miR-124-3p hsa-miR-125b-5p hsa-miR-1260b hsa-miR-130b-3p hsa-miR-132-3p hsa-miR-133b hsa-miR-148a-3p hsa-miR-155-5p hsa-miR-16-5p hsa-miR-17-5p hsa-miR-181a-5p hsa-miR-181b-5p hsa-miR-183-5p hsa-miR-186-5p hsa-miR-193b-3p hsa-miR-197-3p hsa-miR-199b-5p
hsa-miR-19b-1-5p hsa-miR-221-3p hsa-miR-222-3p hsa-miR-23a-3p hsa-miR-26a-5p hsa-miR-26b-5p hsa-miR-296-3p hsa-miR-30a-5p hsa-miR-30b-5p hsa-miR-30c-5p hsa-miR-30d-5p hsa-miR-324-3p hsa-miR-331-3p hsa-miR-335-5p hsa-miR-346 hsa-miR-34a-5p hsa-miR-375-3p hsa-miR-424-5p hsa-miR-484 hsa-miR-524-5p hsa-miR-615-3p hsa-miR-628-3p hsa-miR-7-5p hsa-miR-744-5p hsa-miR-92a-3p
hsa-miR-93-5p hsa-miR-940
